Organism: Rattus norvegicus
Source: Rat Genome Database disease ontology annotations
Evidence codes: ISO sequence orthology

Genes annotated directly (1):
- Igsf10 (immunoglobulin superfamily, member 10): ISO from ClinVar PMID:28492532

Further genes annotated to more specific terms (158):
Ackr3, Adamts1, Adamts5, Adamts6, Aff2, Afp, Ago2, Amh, Amhr2, Ankrd31, Atg2a, Atg7, Atg9b, Axl, Bbs9, Birc6, Bmal1, Bmp15, Bmp6, Bmpr1b, Bmpr2, Bnc1, Brca2, Brd3, Brdt,
Brip1, Brwd1, C3, Camsap2, Ccnt2, Cdc7, Cenpi, Ckb, Clpb, Clpp, Crocc, Cyp17a1, Cyp2c6, Dap3, Diaph2, Dmrt3, Dnah1, Dnah6, Dppa2, Eif2b2, Ercc1, Ercc6, Ercc6l2, Esr2, Esrrb,
Esrrg, Exosc10, Fanca, Fance, Fancf, Fancl, Fancm, Fbn1, Figla, Fmr1, Foxl2, Fshr, Fyn, Galt, Gdf9, Ggps1, Gli1, Gpn2, Grem1, Herc1, Hfm1, Hrob, Hsd17b4, Hsf2bp, Igf2r,
Kash5, Khdrbs1, Lars2, Lepr, Lig4, Mcm8, Mcm9, Mecom, Meiob, Mga, Mlh3, Mov10, Mrpl49, Mrps22, Mrps7, Msh4, Msh5, Myc, Nbas, Nbn, Nek8, Nfe2l2, Nobox, Nos3, Notch2,
Nr5a1, Nr5a2, Nrxn1, Ntrk1, Ntrk3, Nup107, Nup155, Padi6, Pard3, Pex6, Pgrmc1, Pik3cd, Pof1b, Polg, Polr2c, Polr3h, Por, Prdm9, Prim1, Prlr, Psmc3ip, Rad50, Rad51c, Rad54l, Rec8,
Rictor, Rnf111, Ryr3, Sh2b1, Sirt6, Six6os1, Smc1b, Sohlh1, Sox3, Sox9, Spata22, Spidr, Sry, Ssh1, Stag1, Stag3, Syce1, Sycp2l, Tars2, Tfam, Tg, Thbs1, Top1mt, Tp63, Ubr4,
Usp53, Whamm, Wt1, Xpnpep2, Xpo5, Xrcc2, Zfp462, Zswim7

Disease: Primary Ovarian Failure
Identifier: DOID:9006101
Synonyms: Female hypergonadotropic hypogonadism; Hypergonadotrophic ovarian failure; Primary female hypogonadism
Parent terms: is a ovarian disease
Child terms with annotated genes: 46 XX gonadal dysgenesis (23); primary ovarian insufficiency (145)
